# hypereosinophilic syndrome

Organism: Rattus norvegicus
Source: Rat Genome Database disease ontology annotations
Evidence codes: ISO sequence orthology

A leukocyte disease that is characterized by high numbers of eosinophils which over time enter various tissues, eventually damaging organs.

Genes annotated directly (4):
- Fip1l1 (factor interacting with PAPOLA and CPSF1): ISO from CTD PMID:16778211
- Pdgfra (platelet derived growth factor receptor alpha): ISO from OMIM; ISO from ClinVar PMID:12660384; ISO PMID:12660384; 2 more
- Tnfsf8 (TNF superfamily member 8): ISO from CTD PMID:8896393
- F5 (coagulation factor V): ISO PMID:15026880

Further genes annotated to more specific terms (26):
Adam8, C3, Ccl1, Ccl11, Ccl17, Ccl2, Ccr3, Cd44, Cxcl10, Cxcl9, Epas1, Ighe, Il10, Il13, Il1rn, Il5, Itgb2, Myd88, Nos2, Nos3, Pdgfrb, Ptgdr2, RT1-Ba, RT1-Db1, Scgb1a1,
Tbxa2r

Identifier: DOID:999
Synonyms: eosinophilic leukemia; Eosinophilic Leukemias; eosinophilic leukocytosis; HES; Hypereosinophilic Syndromes; Loeffler's endocarditis
Parent terms: is a syndrome; is a Eosinophilia
Child terms with annotated genes: myeloproliferative disorder with eosinophilia (1); Pdgfra-Associated Chronic Eosinophilic Leukemia (2); pulmonary eosinophilia (23); eosinophilia-myalgia syndrome (2)
